Organism: Saccharomyces cerevisiae S288C
Source: Alliance of Genome Resources disease annotations
Evidence codes: IEA electronic annotation; ISS sequence or structural similarity

Associated genes (2):
- TYE7 (Tye7p): implicated via orthology, IEA based on SREBF1 (Hsa)
- SEI1 (seipin): implicated, ISS based on BSCL2 (Hsa) PMID:30901948; ISS based on BSCL2 (Hsa) PMID:36126862

Disease: congenital generalized lipodystrophy type 2
A congenital generalized lipodystrophy that has material basis in an autosomal recessive mutation of BSCL2 on chromosome 11q12.3.
Identifier: DOID:0111136
Synonyms: Berardinelli-Seip congenital lipodystrophy type 2; Berardinelli-Seip syndrome; Berardinelli-Seip syndrome type 2; Brunzell syndrome BSCL2-related; CGL2; total lipodystrophy and acromegaloid gigantism
Parent terms: is a congenital generalized lipodystrophy
